Organism: Homo sapiens
Source: miEAA, MNDR precursor

microRNAs (547):
hsa-let-7a-1, hsa-let-7a-2, hsa-let-7a-3, hsa-let-7b, hsa-let-7c, hsa-let-7d, hsa-let-7e, hsa-let-7f-1, hsa-let-7f-2, hsa-let-7g, hsa-let-7i, hsa-mir-1-1, hsa-mir-1-2, hsa-mir-100, hsa-mir-101-1, hsa-mir-101-2, hsa-mir-103a-1, hsa-mir-103a-2, hsa-mir-103b-1, hsa-mir-103b-2, hsa-mir-105-1, hsa-mir-105-2, hsa-mir-106a, hsa-mir-106b, hsa-mir-107,
hsa-mir-10a, hsa-mir-10b, hsa-mir-1179, hsa-mir-1180, hsa-mir-1181, hsa-mir-1183, hsa-mir-1202, hsa-mir-1207, hsa-mir-122, hsa-mir-1224, hsa-mir-1227, hsa-mir-1228, hsa-mir-1229, hsa-mir-1231, hsa-mir-1233-1, hsa-mir-1233-2, hsa-mir-1234, hsa-mir-1236, hsa-mir-124-1, hsa-mir-124-2, hsa-mir-124-3, hsa-mir-1245a, hsa-mir-1245b, hsa-mir-1246, hsa-mir-1247,
hsa-mir-1249, hsa-mir-1256, hsa-mir-1258, hsa-mir-125a, hsa-mir-125b-1, hsa-mir-125b-2, hsa-mir-126, hsa-mir-1260a, hsa-mir-1266, hsa-mir-127, hsa-mir-1271, hsa-mir-1273c, hsa-mir-1275, hsa-mir-128-1, hsa-mir-128-2, hsa-mir-1285-1, hsa-mir-1285-2, hsa-mir-1286, hsa-mir-1287, hsa-mir-129-1, hsa-mir-129-2, hsa-mir-1290, hsa-mir-1293, hsa-mir-1296, hsa-mir-1297,
hsa-mir-1299, hsa-mir-1301, hsa-mir-1302-1, hsa-mir-1302-2, hsa-mir-1302-3, hsa-mir-1302-4, hsa-mir-1302-5, hsa-mir-1302-6, hsa-mir-1302-7, hsa-mir-1302-8, hsa-mir-1303, hsa-mir-1305, hsa-mir-130a, hsa-mir-130b, hsa-mir-132, hsa-mir-1322, hsa-mir-1323, hsa-mir-133a-1, hsa-mir-133a-2, hsa-mir-133b, hsa-mir-134, hsa-mir-135a-1, hsa-mir-135a-2, hsa-mir-135b, hsa-mir-136,
hsa-mir-137, hsa-mir-138-1, hsa-mir-138-2, hsa-mir-139, hsa-mir-140, hsa-mir-141, hsa-mir-142, hsa-mir-143, hsa-mir-144, hsa-mir-145, hsa-mir-1469, hsa-mir-146a, hsa-mir-146b, hsa-mir-1471, hsa-mir-147a, hsa-mir-147b, hsa-mir-148a, hsa-mir-148b, hsa-mir-149, hsa-mir-150, hsa-mir-151a, hsa-mir-151b, hsa-mir-152, hsa-mir-153-1, hsa-mir-153-2,
hsa-mir-154, hsa-mir-155, hsa-mir-15a, hsa-mir-15b, hsa-mir-16-1, hsa-mir-16-2, hsa-mir-17, hsa-mir-181a-1, hsa-mir-181a-2, hsa-mir-181b-1, hsa-mir-181b-2, hsa-mir-181c, hsa-mir-181d, hsa-mir-182, hsa-mir-1827, hsa-mir-183, hsa-mir-184, hsa-mir-185, hsa-mir-186, hsa-mir-187, hsa-mir-188, hsa-mir-18a, hsa-mir-18b, hsa-mir-1909, hsa-mir-190a,
hsa-mir-190b, hsa-mir-191, hsa-mir-1915, hsa-mir-192, hsa-mir-193a, hsa-mir-193b, hsa-mir-194-1, hsa-mir-194-2, hsa-mir-195, hsa-mir-196a-1, hsa-mir-196a-2, hsa-mir-196b, hsa-mir-197, hsa-mir-198, hsa-mir-199a-1, hsa-mir-199a-2, hsa-mir-199b, hsa-mir-19a, hsa-mir-19b-1, hsa-mir-19b-2, hsa-mir-200a, hsa-mir-200b, hsa-mir-200c, hsa-mir-202, hsa-mir-204,
hsa-mir-205, hsa-mir-206, hsa-mir-208a, hsa-mir-208b, hsa-mir-20a, hsa-mir-20b, hsa-mir-21, hsa-mir-210, hsa-mir-211, hsa-mir-2110, hsa-mir-212, hsa-mir-214, hsa-mir-215, hsa-mir-216a, hsa-mir-216b, hsa-mir-217, hsa-mir-218-1, hsa-mir-218-2, hsa-mir-22, hsa-mir-221, hsa-mir-222, hsa-mir-223, hsa-mir-224, hsa-mir-2355, hsa-mir-23a,
hsa-mir-23b, hsa-mir-24-1, hsa-mir-24-2, hsa-mir-25, hsa-mir-26a-1, hsa-mir-26a-2, hsa-mir-26b, hsa-mir-27a, hsa-mir-27b, hsa-mir-28, hsa-mir-2861, hsa-mir-296, hsa-mir-297, hsa-mir-298, hsa-mir-299, hsa-mir-29a, hsa-mir-29b-1, hsa-mir-29b-2, hsa-mir-29c, hsa-mir-300, hsa-mir-301a, hsa-mir-301b, hsa-mir-302a, hsa-mir-302b, hsa-mir-302c,
hsa-mir-302d, hsa-mir-302e, hsa-mir-302f, hsa-mir-30a, hsa-mir-30b, hsa-mir-30c-1, hsa-mir-30c-2, hsa-mir-30d, hsa-mir-30e, hsa-mir-31, hsa-mir-3130-1, hsa-mir-3130-2, hsa-mir-3148, hsa-mir-3151, hsa-mir-3163, hsa-mir-3179-1, hsa-mir-3179-2, hsa-mir-3179-3, hsa-mir-3186, hsa-mir-3196, hsa-mir-32, hsa-mir-320a, hsa-mir-320b-1, hsa-mir-320b-2, hsa-mir-320c-1,
hsa-mir-320c-2, hsa-mir-320d-1, hsa-mir-320d-2, hsa-mir-320e, hsa-mir-323a, hsa-mir-323b, hsa-mir-324, hsa-mir-325, hsa-mir-326, hsa-mir-328, hsa-mir-329-1, hsa-mir-329-2, hsa-mir-330, hsa-mir-331, hsa-mir-335, hsa-mir-337, hsa-mir-338, hsa-mir-339, hsa-mir-33a, hsa-mir-33b, hsa-mir-340, hsa-mir-342, hsa-mir-345, hsa-mir-346, hsa-mir-34a,
hsa-mir-34b, hsa-mir-34c, hsa-mir-361, hsa-mir-362, hsa-mir-363, hsa-mir-365a, hsa-mir-365b, hsa-mir-367, hsa-mir-369, hsa-mir-370, hsa-mir-371a, hsa-mir-372, hsa-mir-373, hsa-mir-374a, hsa-mir-374b, hsa-mir-375, hsa-mir-376a-1, hsa-mir-376a-2, hsa-mir-376b, hsa-mir-376c, hsa-mir-377, hsa-mir-378a, hsa-mir-378b, hsa-mir-378c, hsa-mir-378d-1,
hsa-mir-378d-2, hsa-mir-378e, hsa-mir-378f, hsa-mir-378g, hsa-mir-378h, hsa-mir-378i, hsa-mir-379, hsa-mir-381, hsa-mir-382, hsa-mir-383, hsa-mir-384, hsa-mir-3940, hsa-mir-409, hsa-mir-410, hsa-mir-411, hsa-mir-421, hsa-mir-422a, hsa-mir-423, hsa-mir-424, hsa-mir-425, hsa-mir-4257, hsa-mir-429, hsa-mir-4306, hsa-mir-431, hsa-mir-432,
hsa-mir-433, hsa-mir-448, hsa-mir-449a, hsa-mir-449b, hsa-mir-449c, hsa-mir-450a-1, hsa-mir-450a-2, hsa-mir-450b, hsa-mir-451a, hsa-mir-451b, hsa-mir-452, hsa-mir-454, hsa-mir-455, hsa-mir-483, hsa-mir-484, hsa-mir-485, hsa-mir-487a, hsa-mir-487b, hsa-mir-488, hsa-mir-489, hsa-mir-490, hsa-mir-491, hsa-mir-492, hsa-mir-493, hsa-mir-494,
hsa-mir-495, hsa-mir-497, hsa-mir-498, hsa-mir-499a, hsa-mir-499b, hsa-mir-500a, hsa-mir-500b, hsa-mir-501, hsa-mir-502, hsa-mir-503, hsa-mir-504, hsa-mir-505, hsa-mir-506, hsa-mir-507, hsa-mir-508, hsa-mir-509-1, hsa-mir-509-2, hsa-mir-509-3, hsa-mir-510, hsa-mir-511, hsa-mir-512-1, hsa-mir-512-2, hsa-mir-513a-1, hsa-mir-513a-2, hsa-mir-513b,
hsa-mir-513c, hsa-mir-514a-1, hsa-mir-514a-2, hsa-mir-514a-3, hsa-mir-515-1, hsa-mir-515-2, hsa-mir-516a-1, hsa-mir-516a-2, hsa-mir-516b-1, hsa-mir-516b-2, hsa-mir-517a, hsa-mir-517c, hsa-mir-518a-1, hsa-mir-518a-2, hsa-mir-518b, hsa-mir-518c, hsa-mir-518e, hsa-mir-518f, hsa-mir-519a-1, hsa-mir-519a-2, hsa-mir-519b, hsa-mir-519c, hsa-mir-519d, hsa-mir-519e, hsa-mir-520a,
hsa-mir-520b, hsa-mir-520c, hsa-mir-520d, hsa-mir-520e, hsa-mir-520f, hsa-mir-520g, hsa-mir-520h, hsa-mir-521-1, hsa-mir-521-2, hsa-mir-522, hsa-mir-523, hsa-mir-524, hsa-mir-525, hsa-mir-526a-1, hsa-mir-526a-2, hsa-mir-526b, hsa-mir-527, hsa-mir-532, hsa-mir-539, hsa-mir-542, hsa-mir-544a, hsa-mir-544b, hsa-mir-545, hsa-mir-548a-1, hsa-mir-548a-2,
hsa-mir-548a-3, hsa-mir-548b, hsa-mir-548c, hsa-mir-548d-1, hsa-mir-548d-2, hsa-mir-550a-1, hsa-mir-550a-2, hsa-mir-550a-3, hsa-mir-550b-1, hsa-mir-550b-2, hsa-mir-551a, hsa-mir-552, hsa-mir-557, hsa-mir-561, hsa-mir-564, hsa-mir-567, hsa-mir-569, hsa-mir-570, hsa-mir-571, hsa-mir-572, hsa-mir-574, hsa-mir-575, hsa-mir-577, hsa-mir-582, hsa-mir-583,
hsa-mir-584, hsa-mir-589, hsa-mir-590, hsa-mir-591, hsa-mir-592, hsa-mir-593, hsa-mir-595, hsa-mir-596, hsa-mir-598, hsa-mir-599, hsa-mir-600, hsa-mir-601, hsa-mir-602, hsa-mir-603, hsa-mir-605, hsa-mir-608, hsa-mir-610, hsa-mir-611, hsa-mir-612, hsa-mir-614, hsa-mir-615, hsa-mir-616, hsa-mir-617, hsa-mir-619, hsa-mir-621,
hsa-mir-622, hsa-mir-624, hsa-mir-625, hsa-mir-627, hsa-mir-628, hsa-mir-629, hsa-mir-630, hsa-mir-632, hsa-mir-633, hsa-mir-635, hsa-mir-636, hsa-mir-637, hsa-mir-638, hsa-mir-640, hsa-mir-641, hsa-mir-642a, hsa-mir-642b, hsa-mir-646, hsa-mir-647, hsa-mir-648, hsa-mir-650, hsa-mir-652, hsa-mir-654, hsa-mir-655, hsa-mir-657,
hsa-mir-658, hsa-mir-659, hsa-mir-660, hsa-mir-661, hsa-mir-662, hsa-mir-663a, hsa-mir-663b, hsa-mir-668, hsa-mir-671, hsa-mir-675, hsa-mir-7-1, hsa-mir-7-2, hsa-mir-7-3, hsa-mir-708, hsa-mir-711, hsa-mir-718, hsa-mir-744, hsa-mir-758, hsa-mir-760, hsa-mir-765, hsa-mir-766, hsa-mir-767, hsa-mir-769, hsa-mir-873, hsa-mir-874,
hsa-mir-885, hsa-mir-9-1, hsa-mir-9-2, hsa-mir-9-3, hsa-mir-922, hsa-mir-92a-1, hsa-mir-92a-2, hsa-mir-92b, hsa-mir-93, hsa-mir-933, hsa-mir-935, hsa-mir-938, hsa-mir-941-1, hsa-mir-941-3, hsa-mir-941-4, hsa-mir-942, hsa-mir-944, hsa-mir-95, hsa-mir-96, hsa-mir-98, hsa-mir-99a, hsa-mir-99b

microRNA set: Vascular diseases
